RARS2
Homo sapiens, miEAA, NPInter mature

microRNAs (4):
hsa-miR-1298-5p hsa-miR-331-3p hsa-miR-425-5p hsa-miR-489-3p
